Set: cardiovascular diseases;
Species: Homo sapiens
Database: Harmonizome dataset GAD Gene-Disease Associations
Set type: disease
Association: gene-disease associations curated from genetic association studies
Measurement: genetic association by data aggregation from genome-wide association and other genetic association studies

Genes (66):
- ITGB3 (integrin subunit beta 3)
- TF (transferrin)
- SELENOS (selenoprotein S)
- PLAT (plasminogen activator, tissue type)
- SELL (selectin L)
- SCARB1 (scavenger receptor class B member 1)
- FUT3 (fucosyltransferase 3 (Lewis blood group))
- F12 (coagulation factor XII)
- PROC (protein C, inactivator of coagulation factors Va and VIIIa)
- FGB (fibrinogen beta chain)
- PON1 (paraoxonase 1)
- ADH1C (alcohol dehydrogenase 1C (class I), gamma polypeptide)
- VCAM1 (vascular cell adhesion molecule 1)
- SERPINE1 (serpin family E member 1)
- TXNIP (thioredoxin interacting protein)
- FOXC2 (forkhead box C2)
- LPL (lipoprotein lipase)
- SELP (selectin P)
- LPIN1 (lipin 1)
- LMAN1 (lectin, mannose binding 1)
- MTHFR (methylenetetrahydrofolate reductase)
- FGG (fibrinogen gamma chain)
- APOC3 (apolipoprotein C3)
- THBD (thrombomodulin)
- IL10 (interleukin 10)
- FGA (fibrinogen alpha chain)
- LCT (lactase)
- LIPC (lipase C, hepatic type)
- APOA5 (apolipoprotein A5)
- ADD1 (adducin 1)
- APOBEC2 (apolipoprotein B mRNA editing enzyme catalytic subunit 2)
- ICAM1 (intercellular adhesion molecule 1)
- IL1A (interleukin 1 alpha)
- GNB3 (G protein subunit beta 3)
- NPY (neuropeptide Y)
- CRP (C-reactive protein)
- AGT (angiotensinogen)
- LTA (lymphotoxin alpha)
- TNF (tumor necrosis factor)
- CETP (cholesteryl ester transfer protein)
- CD14 (CD14 molecule)
- F5 (coagulation factor V)
- F13A1 (coagulation factor XIII A chain)
- NOS3 (nitric oxide synthase 3)
- USF1 (upstream transcription factor 1)
- F2 (coagulation factor II, thrombin)
- F2R (coagulation factor II thrombin receptor)
- PON2 (paraoxonase 2)
- F10 (coagulation factor X)
- IL1B (interleukin 1 beta)
- AGTR1 (angiotensin II receptor type 1)
- CYP7A1 (cytochrome P450 family 7 subfamily A member 1)
- SELE (selectin E)
- EGF (epidermal growth factor)
- F7 (coagulation factor VII)
- ACE (angiotensin I converting enzyme)
- MTTP (microsomal triglyceride transfer protein)
- FABP2 (fatty acid binding protein 2)
- APOB (apolipoprotein B)
- KL (klotho)
- APOA4 (apolipoprotein A4)
- APOC1 (apolipoprotein C1)
- CPB2 (carboxypeptidase B2)
- IL6 (interleukin 6)
- ITGA2 (integrin subunit alpha 2)
- APOE (apolipoprotein E)
